Organism: Homo sapiens
Source: DISEASES (Jensen lab), knowledge channel; confidence from 1 to 5

Genes annotated directly (3):
- POLR1C (RNA polymerase I and III subunit C): confidence 5, MedlinePlus
- POLR1D (RNA polymerase I and III subunit D): confidence 5, MedlinePlus
- TCOF1 (treacle ribosome biogenesis factor 1): confidence 5, MedlinePlus

Term: ICD10:Q754
